Phenotype: establishment of cell polarity
Species: Danio rerio
Database: ZFIN single-gene phenotypes, by affected structure or process
Description: The specification and formation of anisotropic intracellular organization or cell growth patterns.
Identifier: GO:0030010
Synonyms: cell polarization
Parent terms: is a establishment or maintenance of cell polarity
Child terms with annotated genes: establishment of cell polarity involved in ameboidal cell migration (2); establishment of spindle orientation (12); establishment of monopolar cell polarity (3); establishment of epithelial cell polarity (4)
Aspect: biological process

Genes whose perturbation gives this phenotype (2):
- vangl2 (VANGL planar cell polarity protein 2): (disrupted) WT + MO1-vangl2 ZDB-PUB-110131-13
- rack1 (receptor for activated C kinase 1): (disrupted) WT + MO3-rack1 ZDB-PUB-110131-13

Further genes annotated to more specific terms (16):
- antxr2a (ANTXR cell adhesion molecule 2a)
- aplnrb (apelin receptor b)
- cdh1 (cadherin 1, type 1, E-cadherin (epithelial))
- cdh2 (cadherin 2, type 1, N-cadherin (neuronal))
- dctn2 (dynactin subunit 2)
- diaph2 (diaphanous related formin 2)
- dnaaf11 (dynein axonemal assembly factor 11)
- ift88 (intraflagellar transport 88 homolog)
- lama1 (laminin subunit alpha 1)
- numa1 (nuclear mitotic apparatus protein 1)
- odad3 (outer dynein arm docking complex subunit 3)
- prickle1a (prickle homolog 1a)
- rhoab (ras homolog gene family, member Ab)
- scrib (scribble planar cell polarity protein)
- tdgf1 (teratocarcinoma-derived growth factor 1)
- wtip (WT1 interacting protein)
